Gene set: PMC4574158-pone.0136417.s007.xlsx-Blad1-S3 Table Human Genes Up-Regulated During MV Infection
Species: Homo sapiens
Database: Enrichr library Rummagene signatures
Study: PMC4574158
Set type: gene sets mined from supplementary tables of open-access papers
Resource: https://rummagene.com/

Labelled up (632):
AAAS, AACS, ABCB10, ABCB4, ABCC3, ABCE1, ABI2, ACADSB, ACSL5, ACTL6A, ACY1, ADGRE1, AEBP1, AHI1, AK2, AKAP6, ALDH9A1, ALPK1, ANKRD17, ANLN, ANXA2, ANXA2P2, AP1M1, APH1A, ARAP3,
ARF4, ARFGAP2, ARFGEF1, ARHGAP10, ARHGAP11A, ARHGDIA, ARHGEF10, ARHGEF12, ARMC8, ARSJ, ASB7, ASPRV1, ATF3, ATF4, ATF6B, ATP5F1B, ATP5F1E, ATP5F1EP2, ATP6AP2, ATP7A, ATR, ATRX, ATXN2, AUP1, AXIN1,
BACH1, BBS2, BBS4, BFSP2, BICD2, BLMH, BLOC1S2, BLOC1S5, BMF, BST2, BTF3L4, BTG2, BZW2, CALR, CAMK1D, CANX, CAPN1, CAPN7, CAPNS1, CBX4, CBX5, CCDC124, CCDC134, CCDC14, CCDC180,
CCDC93, CCNT1, CCPG1, CCR7, CD38, CD40, CDK5RAP3, CDKAL1, CELF2, CENPE, CENPI, CFLAR, CHAC1, CHD5, CHD6, CHD7, CHMP4B, CHMP4BP1, CHTF8, CHURC1-FNTB, CIT, CLEC18A, CLEC18B, CLEC18C, CLIC1,
CLIP2, COG2, COL18A1, COLEC11, COPS4, COQ7, CORO1A, CORO7, COX7C, CPD, CPT1B, CREB3, CREBBP, CTBS, CTSZ, CUL4A, CWC27, CYB5R5, CYP20A1, DAAM1, DCAF10, DCAF13, DCTN3, DDX20, DDX51,
DDX60, DENR, DERA, DERPC, DHCR7, DHX32, DHX33, DIDO1, DLG2, DMKN, DNAJB6, DNAJC10, DOCK4, DOCK7, DOHH, DOP1A, DSC3, DUSP14, DUSP16, DYRK1A, E2F1, ECD, ECE1, ECM1, ECPAS,
EDRF1, EEF1D, EFR3A, EGLN1, EIF3K, EIF5B, ELL2, ELOVL1, EMC1, ENC1, ENPP2, EP400, EPB41, EPM2AIP1, ERC1, ERLIN1, ESD, ESPL1, ETF1, ETS1, ETV4, ETV5, EXO1, EXOC1, EXOSC2,
EXTL2, F8A1, F8A2, F8A3, FAM162A, FAM168A, FAM177A1, FAR1, FASTKD1, FASTKD4, FBXO38, FBXO46, FBXO8, FBXW9, FCGR2A, FCGR2B, FCGR2C, FCHSD2, FEM1A, FEM1C, FEZ1, FHL2, FKBP5, FKBP8, FLOT1,
FLVCR1, FNBP4, FNTB, FRMD4A, FTL, FUBP3, G6PD, GBA1, GEMIN5, GFPT1, GGCT, GGH, GGPS1, GJC1, GLCCI1, GLG1, GLRX, GM2A, GMPPA, GMPR, GMPR2, GNL3, GOLGA4, GOLGA7, GON4L,
GPN2, GRAP, GRAPL, GRIK3, GRWD1, GSDME, GSR, GSTM1, GSTM5, GYS1, GZF1, HAX1, HEATR3, HIGD2A, HIGD2B, HLTF, HM13, HMGN2, HMOX1, HOXC4, HP, HPR, IDUA, IFI35, IFIT2,
IFITM2, IFITM3, IFT38, IFT46, IL12A, IL17RA, IL36G, ING5, INO80E, INTS13, IRF2BP2, ITFG2, IWS1, JAK1, JPH1, JUND, KDM2A, KDM4C, KDM5B, KHDRBS1, KHDRBS3, KIAA1143, KIF20B, KIF21B, KIFBP,
KLF6, KLHL33, KLHL36, KLHL9, KNL1, KPTN, KRABD5, KRR1, KRT17, KTN1, LEF1, LIMD2, LMAN2, LMF2, LRRC58, LRRC8C, LSS, LTBP4, LUC7L2, LY75, LY75-CD302, LYRM4, MAP3K14, MAPK4, MAPK7,
MAPK8IP1, MAPRE1, MASTL, MCUB, MDM4, ME1, MED23, MED30, MEGF8, MELTF, MFGE8, MGA, MIGA1, MINK1, MKRN1, MKRN4P, MND1, MNDA, MORC3, MROH8, MRPL15, MRPL22, MRPL27, MRPL37, MRPL54,
MRPS18B, MRPS9, MSTO1, MT-ND2, MTDH, MTHFD1, MTMR4, MYB, MYBL2, MYD88, MYH10, MYO1F, MYO6, MYO9B, NAA40, NARF, NARS1, NAXE, NCAPG2, NCF4, NCOA4, NDC1, NDUFA8, NDUFS2, NDUFS6,
NDUFV2, NEIL3, NEU1, NF1, NFE2L1, NFE2L3, NHP2, NIFK, NMD3, NMI, NPAT, NPEPL1, NR1D1, NRBF2, NSDHL, NSF, NSMCE3, NUDT16L1, NUDT5, OBI1, OFD1, OPLAH, OXA1L, PABPC1, PABPC3,
PABPC4, PAICS, PAK1, PAK1IP1, PARP8, PARVB, PCF11, PCK2, PDCD6, PDE12, PDE4DIP, PDRG1, PELO, PHIP, PHTF2, PICALM, PIGA, PIGN, PIK3C2A, PINX1, PKM, PKN1, PKN2, PLBD1, PLD6,
PLEKHG2, PLOD1, PLOD2, PLPBP, PLTP, PNMA1, PNRC2, POGK, POLA1, POLE4, POLQ, POR, PPAT, PPIL4, PPP1R7, PPP3CC, PPP4R3B, PRC1, PRDX2, PRDX4, PRKAG1, PRKCH, PRKD2, PRKD3, PRMT1,
PRMT7, PSMA5, PSMB1, PSMB7, PSMC2, PSMC3, PSMD9, PTP4A1, PTPRR, PUF60, PUS7L, PYCARD, PYGB, PYHIN1, QSOX1, RABAC1, RABGAP1L, RABGEF1, RAD1, RANBP10, RAP1GDS1, RBM10, RBM12B, RBM42, RBPJ,
RDH11, RETSAT, RFX1, RGS14, RGS19, RHBDD1, RHOC, RIMS2, RINT1, RMP64, RNASE2, RNASE3, RNASEH2C, RNF19A, RNF19B, RPL8, RPLP1, RPRD1A, RPS6KA5, RPS6KC1, RSBN1L, RSF1, RSL24D1, RTN2, RUBCN,
RXRB, S100A6, SAMSN1, SART1, SCNN1B, SCO1, SCYL2, SDC1, SEC13, SEC24A, SEC24D, SENP1, SERPINB12, SESN2, SGK1, SH3BGRL3, SH3KBP1, SIK2, SIPA1, SKA2, SKIC8, SLC12A6, SLC15A4, SLC17A9, SLC25A42,
SLC38A2, SLC7A6OS, SLMAP, SLU7, SMARCE1, SMG7, SNCAIP, SNRPD3, SNRPN, SNTB2, SNURF, SNX20, SNX29, SNX29P2, SOS1, SP140, SP140L, SPATA2, SPC25, SPCS3, SRM, SRP68, SRP72, SRPRA, SRR,
SRSF10, STAT2, STIP1, STK25, STK4, STRADA, STXBP2, SUB1, TAF4, TAF7, TASOR, TASP1, TATDN3, TBC1D10C, TBC1D22B, TBCCD1, TBP, TBX21, TCAF1, TECR, TELO2, TENT4A, TENT5C, TERF1, TET2,
TEX30, TFDP2, THRAP3, TIPIN, TMED9, TMEM126A, TMEM214, TMSB10, TNIP2, TNKS, TOE1, TOR4A, TRADD, TRAPPC5, TRIM14, TRIM33, TRIM69, TRIOBP, TSR1, TTC17, TTC38, TTC9C, TTF1, TTLL12, TUFM,
TXNL1, TYMS, TYW1, TYW1B, UBA5, UBE2C, UBE2G2, UBE4B, UBR1, UFL1, UNC119, UQCC4, UQCRQ, USP37, USP39, VAT1, VAV1, VDAC2, VMP1, VPS13C, VPS53, WASF2, WDR18, WDR5, WDR75,
WDR81, WFS1, WRN, WTIP, XPOT, YARS1, YBX1, YIPF3, YLPM1, YPEL1, YPEL5, YY1AP1, ZBTB10, ZBTB38, ZBTB4, ZC3H7B, ZCCHC2, ZFTRAF1, ZFYVE26, ZNF124, ZNF136, ZNF266, ZNF335, ZNF513, ZNF557,
ZNF558, ZNF561, ZNF562, ZNF670, ZNF880, ZNRF1, ZYG11B
